# Hot flushes

Organism: Homo sapiens
Source: DisGeNET, all sources
Class: Sign or Symptom

Score 0.1 to 0.3 (2):
ESR2, CYP2D6

Score below 0.1, mostly text-mined (30):
ESR1, TAC3, TACR3, CYP1B1, CYP19A1, CALCA, CYP3A4, SHBG, AHR, ANXA13, COMT, CYP1A1, CYP17A1, GAD1, HIF1A, CXCL8, LALBA, LEP, NOS3, S100A12, SLC6A2, SLC6A4, SULT1A1, TNF, SELENBP1,
PPIG, ADIPOQ, CCHCR1, SLC50A1, UCN3

UMLS: C0600142
